Organism: Mus musculus
Source: DIANA-TarBase v9

Targets supported by HITS-CLIP (1):
Klf5

microRNA: mmu-miR-7a-2-3p
